Organism: Homo sapiens
Source: Enrichr library Achilles fitness
Set type: genes whose shRNA knockdown changes the fitness of a cancer cell line more than in other lines
Resource: http://www.broadinstitute.org/achilles

Fitness increased (27):
INSM2, CRYBB2, MDM4, SLC10A6, VCP, RHAG, NR3C2, ZFR, TAS1R2, RUVBL1, SNW1, CSE1L, PLK4, MITF, USP5, EED, ATP5F1C, ISCU, PPP6C, SRSF3, NUP155, PAFAH1B1, ITGAV, LYAR, RABIF,
UBC, PLD6

Fitness decreased (43):
ACTB, AGPAT5, CELSR1, CHFR, COX7B2, DUSP18, ENSA, FGF13, FZD3, FZD8, GATAD2A, GUCY1A2, HCFC2, HNF4G, HSDL2, IMPACT, KAT5, MASTL, NELFE, NF1, NME1, NTSR2, NUP205, NUP93, OPN1MW,
OPN1MW2, PBX1, PLSCR4, POLR2K, PRDM5, RAB31, RAB35, RNF168, RPP38, RPS25, RSPH1, SLC6A16, SMARCA4, SRP19, TAS2R45, TEX30, TIMM8A, ZKSCAN4

Gene list: KYSE510-oesophagus
